Organism: Homo sapiens
Source: TISSUES (Jensen lab), knowledge channel; confidence from 1 to 5
Aspect: BrendaTissueOBO

Genes annotated directly: confidence 4, UniProtKB-RC (4):
SETX, PSMC3, ALPL, CCDC125

Term: peripheral nerve
The peripheral nerves include the 12 cranial nerves, the spinal nerves and roots, and what are called the autonomic nerves that are concerned specifically with the regulation of the heart muscle, the muscles in blood vessel walls, and glands.
Identifier: BTO:0001027
Parent terms: part of peripheral nervous system
